Module: M14.76 Leukocyte activation
Species: Homo sapiens
Database: BloodGen3 blood transcription modules
Module aggregate: A33
Method: co-expression across 16 blood transcriptome conditions

Genes (15):
PECAM1, HSPA6, TNFSF14, SKAP2, FAM8A1, PPP4R1, SPOPL, CD93, MOSPD2, SLC12A6, ATXN1, BLTP3B, MAP2K4, AGO4, RAB11FIP1
